Organism: Mus musculus
Source: Alliance of Genome Resources disease annotations
Evidence codes: IEA electronic annotation

Associated genes (1):
- Phka2 (phosphorylase kinase alpha 2): implicated via orthology, IEA based on PHKA2 (Hsa), Phka2 (Rno)

Disease: glycogen storage disease IXa1
A glycogen storage disease IX characterized by hepatomegaly, growth retardation, elevation of glutamate-pyruvate transaminase and glutamate-oxaloacetate transaminase, hypercholesterolemia, hypertriglyceridemia, and fasting hyperketosis, but symptoms gradually disappear with age, that has material basis in X-linked inheritance of mutation in the PHKA2 gene on chromosome Xp22.
Identifier: DOID:0111042
Synonyms: glycogenosis type 9A; glycogenosis type IXa; glycogen storage disease type 9A; glycogen storage disease type IXa; GSD9A; GSD type 9A
Parent terms: is a glycogen storage disease IX; is a X-linked recessive disease
